Organism: Homo sapiens
Source: GenCC gene-disease validity submissions

Genes (1):
- ACY1: strong (autosomal recessive, Ambry Genetics); definitive (autosomal recessive, ClinGen) PMID:15927344 PMID:16274666; strong (autosomal recessive, Labcorp Genetics (formerly Invitae)) PMID:16274666 PMID:16465618; supportive (autosomal recessive, Orphanet) PMID:16465618; 2 more

Disease: aminoacylase 1 deficiency
Identifier: MONDO:0012368
